Organism: Danio rerio
Source: FishEnrichr library GO Biological Process GeneRIF
Set type: genes linked to the term through PubMed papers that mention both

Genes (9):
gab2 nf1b kctd13 yap1 nf1a rab1ab mycn dusp6 ptpn11a

Gene list: Ras protein signal transduction (GO:0007265)
